GO term: L-cysteine transmembrane transport
Species: Canis lupus familiaris
Database: Gene Ontology annotations
Description: The directed movement of L-cysteine across a membrane.
Identifier: GO:1903712
Parent terms: is a L-cysteine transport; is a L-alpha-amino acid transmembrane transport
Aspect: biological process
Evidence codes: IBA biological aspect of ancestor; IEA electronic annotation; ISS sequence or structural similarity

Genes annotated directly (2):
- MFSD12 (major facilitator superfamily domain containing 12): involved in, IBA; IEA; ISS
- SLC1A1 (solute carrier family 1 member 1): involved in, IEA
